regulation of adenylate cyclase-activating G protein-coupled receptor signaling pathway
Rattus norvegicus, Gene Ontology annotations

Any process that modulates the frequency, rate or extent of an adenylate cyclase-activating G protein-coupled receptor signaling pathway.

Identifier: GO:0106070
Synonyms: regulation of adenylate cyclase-activating G-protein coupled receptor signaling pathway
Parent terms: is a regulation of G protein-coupled receptor signaling pathway
Regulates: regulates adenylate cyclase-activating G protein-coupled receptor signaling pathway
Child terms with annotated genes: positive regulation of adenylate cyclase-activating G protein-coupled receptor signaling pathway (8); negative regulation of adenylate cyclase-activating G protein-coupled receptor signaling pathway (21)
Aspect: biological process
Evidence codes: IBA biological aspect of ancestor; ISO sequence orthology

Genes annotated directly (5):
- Mrap (melanocortin 2 receptor accessory protein): involved in, IBA
- Mrap2 (melanocortin 2 receptor accessory protein 2): involved in, IBA
- Pde10a (phosphodiesterase 10A): acts upstream of or within, ISO
- Pde4a (phosphodiesterase 4A): acts upstream of or within, ISO
- Rack1 (receptor for activated C kinase 1): involved in, ISO

Further genes annotated to more specific terms (25):
- Adrb1 (adrenoceptor beta 1)
- Agrp (agouti related neuropeptide)
- Aplp1 (amyloid beta precursor like protein 1)
- Arrdc3 (arrestin domain containing 3)
- Asip (agouti signaling protein)
- Atp2b4 (ATPase plasma membrane Ca2+ transporting 4)
- Crhr2 (corticotropin releasing hormone receptor 2)
- Crtc3 (CREB regulated transcription coactivator 3)
- Gnai2 (G protein subunit alpha i2)
- Grk2 (G protein-coupled receptor kinase 2)
- Grk5 (G protein-coupled receptor kinase 5)
- Gsk3a (glycogen synthase kinase 3 alpha)
- Mgrn1 (mahogunin ring finger 1)
- Mir30e (microRNA 30e)
- Nos1 (nitric oxide synthase 1)
- Nrxn1 (neurexin 1)
- Oprl1 (opioid related nociceptin receptor 1)
- Oprm1 (opioid receptor, mu 1)
- Pde2a (phosphodiesterase 2A)
- Pde3a (phosphodiesterase 3A)
- Pde4b (phosphodiesterase 4B)
- Pde4d (phosphodiesterase 4D)
- Pomc (proopiomelanocortin)
- Ptger3 (prostaglandin E receptor 3)
- Sstr4 (somatostatin receptor 4)
